Organism: Homo sapiens
Source: Enrichr library PheWeb 2019
Set type: genes mapped to variants associated with a trait
Resource: http://pheweb.sph.umich.edu/

Genes (18):
- RYBP (RING1 and YY1 binding protein)
- AL390778.1
- SLC2A5 (solute carrier family 2 member 5)
- PDE10A (phosphodiesterase 10A)
- DHRS2 (dehydrogenase/reductase 2)
- CDH5 (cadherin 5)
- TGFBR3 (transforming growth factor beta receptor 3)
- ANAPC1 (anaphase promoting complex subunit 1)
- METTL4 (methyltransferase 4, N6-adenosine)
- FAM76B (family with sequence similarity 76 member B)
- IGBP1 (immunoglobulin binding protein 1)
- ARL5B (ARF like GTPase 5B)
- AC112693.2
- OTUD6A (OTU deubiquitinase 6A)
- RBFOX1 (RNA binding fox-1 homolog 1)
- NIBAN2 (niban apoptosis regulator 2)
- ADAMTSL1 (ADAMTS like 1)
- RP11-487E13.1

Set: Nephritis and nephropathy with pathological lesion
